Organism: Homo sapiens
Source: GeneSigDB
Tissue: Pancreas
Study organism: Human
Platform: affy_U133Plus2
Source paper: PMID 17699763, SuppTable11

Genes (899):
MCF2, UBE2NL, CALD1, EFEMP1, FNDC3A, SFPQ, WDR72, ABHD18, CMTM7, LRATD1, FBXO16, EP300, VLDLR, MIX23, ANAPC11, SYT8, STAG1, STK17A, DONSON, CREG1, EMP1, GLIPR1, SRSF5, NPTX1, SNHG8,
TMC4, ITGB5, TSKU, IL33R, LCN2, SHCBP1, NISCH, ENO2, HERPUD1, NDUFAF7, CTBP2, FAM153A, CEBPD, SYNE2, GPCPD1, SHC1, RAB3D, ATG14, TNFAIP2, PAPSS2, BKGD, KIF4A, RPL31, IL1R1, NOTCH2NLA,
ME1, ARAP3, CCDC80, AMY1C, NBR1, ABHD17C, TUG1, SLPI, PALLD, UGP2, COL4A1, ZNF91, SCHIP1, SERTAD2, ANAPC16, RALGAPA2, AGRN, COG8, PGM2L1, ISY1, ARHGEF18, ETS1, ZNF395, PSMC1, BTBD3,
AL121758.1, RP11-165M6.1, AC012158.1, AQP3, RHOBTB3, SERPINB4, DKC1, DIAPH3, FGF13, CREB3L2, LITAF, EHF, COL3A1, BIRC5, PABPC4, F2RL1, IFIT5, PHGDH, MKRN1, KDM3A, LPAR3, HSPA5, AC133561.1, FAM13A, SH3YL1,
LATS2, DCTPP1, USO1, BIRC3, TRIP13, C9orf85, C2orf68, HNRNPA2B1, GOLGA8A, ABCC10, MLLT11, ANKRD9, BACE2, CROT, CENPV, CAST, ZNF512B, PTEN, RP11-262H14.4, KRAS, NDUFS6, SIRAL2, LAMA4, ZRANB2, SLF1,
PSPH, ATG2A, FH, RPL28, SEC16A, CYGB, HSPE1, S100P, ZNF44, CSN2, ARG2, CARD6, CHST2, PON3, KPNA2, USP6, OAS1, EBNA1BP2, IGFBP1, MRPL42, STC1, ATP5ME, FNDC3B, NDUFAF8, HLA-E,
HP, NCK1, GJB2, RP11-209A2.1, EEF1AKMT3, GATAD1, DOK1, TUBG1, TTL, LUM, AURKAIP1, ASS1, TMUB2, ABHD2, LYZL4, NUDT5, TUBA1A, SGSM2, STRA13, NCOA7, NAB2, IKBIP, NFATC2, KRT7, BCL2L11,
BCRP2, FAM110C, RAB40B, TUBA4A, DCAF10, IKBKG, DHRS13, RAB30, INSR, JUNB, CFH, PSMC2, EPM2AIP1, SEZ6L2, ZMIZ1, NIBAN1, GLRX2, CFI, ZHX2, SLC33A1, DPH3, PSMD2, UBE2N, ACYP2, SEC24D,
H2AC6, H19, UNC5B, CDH1, EREG, ZNF33A, BTBD1, DUSP1, RNF125, RAB31, INF2, GDF11, MUC5B, SH3BGRL3, TFPI, NUFIP2, ZNF703, NAA25, G3BP2, BACH1, QKI, LOXL2, IQSEC2, MIR210, RP11-220I1.1,
BAMBI, SLCO1B3, HNRNPU, CCNG1, BPTF, BDNF, ZNF680, IL7R, RALGDS, CCDC85C, CLN8, SERPINB3, JAG2, SERPINB1, SIAE, CPD, ADM, REV1, SMIM14, SH3BGRL, PIGV, DMD, TACC1, XIAP, ANK3,
ACOT7, FOS, SATB1, CHI3L1, LTA4H, POP7, PNN, ACOX1, CAT, TCFL5, COPZ1, AXL, RPA3, TFB1M, ABHD6, HLA-G, RRM2, BACE1, FERMT1, RFC4, HSPA6, COPRS, MIR1233-2, AL589743.1, DCTN5,
PHAX, COL27A1, PCMTD1, CEBPB, STAT6, AC091153.1, NET1, NAA15, NDRG1, MAOA, STEAP4, FLI1, WSB1, LRP8, NAXD, APCDD1, HLA-B, AL592284.1, EEF1A1, DKK3, MYEOV, IGFBP5, POLE2, ARRDC3, IRX3,
PCSK6, SYT17, MAP1B, CCNL2, COL4A5, CRIPAK, AC090699.1, ATP6V0D2, HMGA2, THBS1, TLE5, RPL15, IGFBP3, CTNNAL1, PSMB4, SLC35E1, CTB-36O1.6, ST6GALNAC2, STC2, FA2H, PUF60, ARLN, FTX, NAMPT, PGK1,
RP11-508N22.4, TUFT1, RAB11A, SLC22A23, GMDS, KDELR2, ITGB6, TMC5, SAMD8, MOB3A, GALC, PSMA6, FZD10, ANKRD37, CLK1, RAB4A, DENND10, OTUD1, ETFRF1, NEAT1, PILRA, PTP4A1, TTC28, SNORA70, NCAM1,
HECTD1, KLF11, ZFAND2A, DNAJC4, STX10, PRSS23, ABCB7, NXPH4, CALB1, TSPAN1, BCL6, VCL, KLF5, FST, FOSL2, MED28, ANO1, MT1P3, ITM2B, TRIM29, EBF4, MED27, PSMD14, RGCC, MYSM1,
SEMA6A, CHAC2, TMEM47, SGPP2, VCAN, FGF7, KLHL28, CYP4X1, WIPF2, RP13-15E13.1, FGFR3, ZBTB35, LEPROT, SNHG7, CP, PTGS2, GINS2, RABEPK, UBE2L3, IL33, NEURL1B, SLC1A1, B4GALT5, CCNG2, PARP6,
RAB5IF, PGM2, KRT15, IGBP1, PSMC3IP, RACGAP1, MXD3, FTH1, SLC5A3, OBSL1, TESC, INVS, HMMR, RAB27B, MRPL19, IKBKB, CXCL5, ITGA2, ABI1, TFPI2, CGA, PDE3A, TNFSF10, TNS4, MCM5,
ATG3, PMEPA1, AHSA2P, COL1A2, SPG11, VEGFA, ANKRD39, ARNT2, PNRC1, SOD2, CCL20, AKAP12, MYH9, TUBA4B, HAS3, TNPO1, CENPU, LIMS3, ABCA1, GLUL, LMO2, NPHP3, CDH11, ZBED2, COL12A1,
ZMYND8, IDE, RP11-277L2.2, LAMC2, TRIP11, PEA15, SLC24A3, ZNF207, PDCD4, STX4, LXN, PDE8A, SORL1, CEP55, CEP57, H2BC5, ADH4, CACNA2D1, PSME2, RP4-717I23.3, TRAPPC4, TUBA1B, ARID1B, UROD, TRPT1,
MRPL22, SLC6A14, NCAPG, GART, ZNF496, ELF3, SLCO4A1, MTX1, MACF1, RP11-11N9.4, KLF13, RPL37, CMTM3, PSMD11, PUS1, NICOL1, ZBTB33, RAB9A, HACD3, DENND4C, PSME3, HNMT, DEFB106A, RRAGD, CPE,
PSMA1, BNIP3L, LSM10, IGSF3, AFAP1, ANAPC15, NELL2, D2HGDH, PLAT, ARHGEF7, RPL13, GRAMD1C, EIF5, CTSH, PSMD1, PIK3R3, RP11-554I8.2, ADD3, KCNJ12, AK3, TMEM45A, RBL2, MRPL10, COMMD6, KRT13,
CPS1, PSMD12, STUB1, MKNK2, ADARB1, PLXNB2, CYP2B6, C1RL, HIBADH, MUC4, KLF7, PTPRK, PSMA3, RNF187, FABP5P11, POTEKP, FNBP1, TUSC3, CHMP3, AP001496.1, RAB40C, ANXA3, CENPW, TXNIP, NRP2,
CCNT2, KDM5B, BCL3, ABCC3, GPM6B, NR4A2, SNORA48, GAS1, CEMIP, GEMIN6, SLC16A14, LOX, ACKR3, FAT2, C11orf96, LRP4, COX17, RBM38, CAV1, CA9, RNF114, KIFC3, ATP8B1, SLC2A3, RERE,
SAV1, PTTG3P, FBXO44, PA2G4P2, PHF3, ERO1A, BAG1, ASPH, TMEM245, SYTL1, NID2, DRAM2, INHBA, LETMD1, RP1-179E13.1, CHST15, ARFGAP3, OGFOD1, PLIN2, ARID5B, RNF135, ARHGAP45, SNCAIP, ZNF451, HSP90AA1,
GOLGA8IP, AC140481.1, TMPRSS4, UGCG, RGL2, HNRNPAB, ZNF226, TTC3, AMIGO2, CLEC2B, GPATCH4, LINC00473, ESYT2, EGLN3, POMP, MMP2, DELE1, SNN, NME1-NME2, NKIRAS2, SYNCRIP, ERMP1, FOXN3, SRSF6, HOXB9,
PNPLA8, TNFRSF10D, AC136007.2, PSMB2, FBLIM1, P4HA1, PODNL1, MZF1, PLOD2, MXI1, LONP2, SPP1, ZG16B, IRAK1, APOBEC3B, YPEL5, TAPBP, PGM1, FN1, HSD17B11, CNOT8, COL6A1, IGFL1, UBE2D3, GTF2I,
OCIAD2, MAP3K13, RARRES1, KCNK3, GUSB, LRRC8A, MRPL47, TCF4, KSR1, RXRA, CTB-79E8.3, BMERB1, KDELR3, CAMKK2, CCT2, PIR, AC068353.1, ADAMTS1, MFSD1, ETS2, TOX4, NFIL3, CXCL16, AC010724.1, NUDCD2,
ANKHD1-EIF4EBP3, RND3, RP11-974F13.6, SLC25A36, FUCA1, IFITM1, MESD, C3, ANKRD13C-DT, MIDN, SPINK13, LTBP1, PDK1, GPR39, TC2N, ZNF587, SUGT1, NATD1, ENOSF1, TUBA1C, TTC31, DERL1, ACOT9, PI3, SLC35F2,
CTPS1, ZBTB7A, SEC31A, MCEE, LY6K, ANP32A, ROBO1, TNS1, MRPL48, EGLN1, MUC1, MARF1, GCNT3, TPM1, PODXL, VSNL1, CFAP91, CTA-384D8.32, GAREM1, SPTSSA, PDE4B, CACHD1, PCSK1, KIZ, PCDHB14,
CXADR, LRIG1, SLC2A10, TIA1, NDUFS7, RP11-877E17.2, PGP, POM121, KRTCAP2, NPHP1, NMRK1, PCDHB10, ZNF580, DAAM1, DPYD, TRIM56, IFFO2, SDC1, XDH, ZDHHC4, RORA, CFHR1, MAVS, UVSSA, TPBG,
NOP2, RPL23AP32, FNTA, TOMM20, IL20RB, TRIB1, SELENOP, ADSS1, HEY1, AZI2, SLC46A3, MGST1, CDK1, LPAR6, AC139495.1, AHNAK2, SEMA4B, STX5, RRAGA, PAG1, OSBPL2, SLC6A8, SSR1, ADAM17, MARCHF6,
DTYMK, CHRAC1, LAMA3, EIF2S1, PBK, SRGN, S100A8, CENPM, SHMT2, NABP1, BTF3P13, AUH, GLRX, SACK1A, TUBB4B, TK1, CYP24A1, RP11-157P1.4, NRARP, FOXC1, BOP1, KRT23, AC017116.8, WASF2, KNSTRN,
TIPIN, CAV2, TIMP1, EVA1C, SOCS3, ITGBL1, PIGW, NPLOC4, GOLGA8G, GLYR1, MICALL1, RBPJ, TUBB2A, MICOS10, ORAI3, TPRKB, CCNB2, N4BP2, FBXO9, NFATC2IP, P4HB, ADAM19, H2AC19, PAM, PPARA,
CLK4, HLA-F, PDE4D, BZW1, SOX4, CCNY, CYBRD1, LAMP2, RYBP, PHKB, CBX4, F3, PGLYRP4, GRHL1, DNAJC5, DNAJB1, AHR, CRIM1, RERG, PHF19, N4BP2L2, BNIP3, RCOR3, RP11-1198D22.1, CLDN10,
UBE2D2, FAM234A, C1S, SYT12, PNP, MALAT1, FBXL3, GJA9, GYS1, TBL1X, SPOCK1, EZR, RB1CC1, TIMMDC1, MFAP5, CHMP4B, SLC7A2, LRG1, CITED2, RPL22, Z82188.1, RHOV, ENSA, PSMA4, RAD51C,
GNA15, S100A9, IL6, ZNF292, TGFBI, SLC6A6, ZNF24, HBP1, WDR37, PLAG1, U4, PLAGL1, SMIM12, NCKAP1, NRN1, ZFTRAF1, GPX2, FAM222B, CXXC5, PHB1, YY1, FKBP1A, HK2, KDM4B

Signature: Pancreas_Nakamura07_1222genes
Supplementary Table 1. A different level of expression for 1222 genes
